GO term: GABA-ergic synapse
Species: Sus scrofa
Database: Gene Ontology annotations
Description: A synapse that uses GABA as a neurotransmitter. These synapses are typically inhibitory.
Identifier: GO:0098982
Parent terms: is a synapse
Aspect: cellular component
Evidence codes: IBA biological aspect of ancestor; IEA electronic annotation

Genes annotated directly (4):
- SLC4A10 (solute carrier family 4 member 10): located in, IEA
- SLITRK3 (SLIT and NTRK like family member 3): is active in, IBA; IEA | located in, IEA
- CBLN4 (cerebellin 4 precursor): located in, IEA
- IGSF9B (immunoglobulin superfamily member 9B): located in, IEA

Genes annotated directly: is active in, IBA; IEA (9):
SLITRK1, NXPH4, GABRR1, GABRR3, GABRB1, NXPH1, BSN, GABRB3, PTPRO

Genes annotated directly: is active in, IEA (45):
GLRA2, TRPV1, EFNA5, CACNA2D1, PIK3C3, LRRTM2, SV2A, SLITRK2, LRFN4, FGF7, NPY5R, CNRIP1, INSYN1, GABRA1, NRXN3, LAMP5, LRRTM1, CSPG5, ERBB4, ATP2B3, CLCN3, MDGA1, GABRA3, FGF22, SEMA4D,
SEMA7A, FUS, SLC6A6, LHFPL4, GRID1, CNTNAP4, CACNA2D3, BAIAP3, ATP2B2, GABRG2, ABHD6, GAD1, DISC1, KCND2, GABBR1, CNR1, PCDH17, SST, CNTN5, MKLN1

Genes annotated directly: is active in, IBA (7):
- ARHGEF9 (Cdc42 guanine nucleotide exchange factor 9)
- GABRP (gamma-aminobutyric acid type A receptor subunit pi)
- GABRQ (gamma-aminobutyric acid type A receptor subunit theta)
- GABRR2 (gamma-aminobutyric acid type A receptor subunit rho2)
- LRFN5 (leucine rich repeat and fibronectin type III domain containing 5)
- NXPH2 (neurexophilin 2)
- NXPH3 (neurexophilin 3)
